Organism: Xenopus tropicalis
Source: Gene Ontology annotations
Aspect: biological process
Evidence codes: IBA biological aspect of ancestor

Genes annotated directly: involved in, IBA (13):
bpil.2, epb42, f13a1, LOC100488471, tgm1, tgm2, tgm3l, tgm3l.2, tgm3l.4, tgm3l.7, tgm4, tgm5, tgm6

GO term: peptide cross-linking
The formation of a covalent cross-link between or within protein chains.
Identifier: GO:0018149
Parent terms: is a protein modification process
